Autoimmune Primary Adrenal Insufficiency
Homo sapiens, Harmonizome dataset DisGeNET Gene-Disease Associations

Link: https://www.disgenet.org/browser/0/1/0/C2103602
Set type: disease
Association: gene-disease associations curated from genetic association studies
Measurement: genetic association by data aggregation from genome-wide association and other genetic association studies

Genes (40):
- AIRE (autoimmune regulator)
- BACH2 (BACH transcriptional regulator 2)
- CCR2 (C-C motif chemokine receptor 2)
- CCR5 (C-C motif chemokine receptor 5)
- CD226 (CD226 molecule)
- CD274 (CD274 molecule)
- CIITA (class II major histocompatibility complex transactivator)
- CTLA4 (cytotoxic T-lymphocyte associated protein 4)
- CXCL10 (C-X-C motif chemokine ligand 10)
- CYP21A2 (cytochrome P450 family 21 subfamily A member 2)
- CYP27B1 (cytochrome P450 family 27 subfamily B member 1)
- CYP2B6 (cytochrome P450 family 2 subfamily B member 6)
- FCRL3 (Fc receptor like 3)
- FOXP3 (forkhead box P3)
- GATA3 (GATA binding protein 3)
- GPR174 (G protein-coupled receptor 174)
- HLA-A (major histocompatibility complex, class I, A)
- HLA-B (major histocompatibility complex, class I, B)
- HLA-DQA1 (major histocompatibility complex, class II, DQ alpha 1)
- HLA-DRB1 (major histocompatibility complex, class II, DR beta 1)
- IFIH1 (interferon induced with helicase C domain 1)
- IL2 (interleukin 2)
- IL2RA (interleukin 2 receptor subunit alpha)
- KLK3 (kallikrein related peptidase 3)
- MICA (MHC class I polypeptide-related sequence A)
- MICB (MHC class I polypeptide-related sequence B)
- MUC15 (mucin 15, cell surface associated)
- NFATC1 (nuclear factor of activated T cells 1)
- NLRP1 (NLR family pyrin domain containing 1)
- NUDT10 (nudix hydrolase 10)
- NUDT11 (nudix hydrolase 11)
- PDCD1 (programmed cell death 1)
- PTPN22 (protein tyrosine phosphatase non-receptor type 22)
- RBM45 (RNA binding motif protein 45)
- REN (renin)
- SH2B2 (SH2B adaptor protein 2)
- SIAE (sialic acid acetylesterase)
- STAT4 (signal transducer and activator of transcription 4)
- TGM2 (transglutaminase 2)
- VDR (vitamin D receptor)
